Organism: Homo sapiens
Source: Enrichr library Jensen TISSUES
Set type: genes or proteins expressed in a tissue or cell type
Resource: http://tissues.jensenlab.org/

Genes (247):
18S, 28S, 5S, ABCC8, ALB, AMER1, AMFR, AMH, AQP1, AQP2, AQP3, AQP4, AREG, ASIC2, ASTL, AURKA, AURKC, BHLHE22, BMP15, BMP6, BMPR2, BSND, BUB1, BUB1B, BUB3,
CACNG2, CBARP, CCNB1, CCNB2, CDC20, CDC25B, CDC25C, CDK1, CFTR, CHRNA4, CLCN1, CLCN5, CLCNKA, CLCNKB, CNGA1, COIL, COLEC12, CPEB1, CSNK2B, DDI2, EGF, EIF4E, EIF4E1B, EIF4ENIF1, EREG,
ESPL1, F5H8K0, FBL, FBXO43, FBXO5, FIGLA, FMN2, FSHR, FXYD1, GABRR1, GABRR2, GABRR3, GARS1, GDF9, GJA3, GJA4, GJA8, GJB1, GJB2, GNRH1, GPR12, GPR3, GRIA1, GRIK2, GRIN1,
GRIN2A, GRIN2B, GRIN2C, GRIN2D, GTF3A, H1-0, H1-8, HAS2, HTR2C, HTR3A, HTR7, IGF1, INS, ITPR1, KCNA1, KCNA2, KCNA3, KCNA4, KCNA5, KCNAB1, KCNB1, KCNB2, KCNC1, KCND1, KCND2,
KCND3, KCNE1, KCNE2, KCNE3, KCNH1, KCNH2, KCNJ1, KCNJ10, KCNJ11, KCNJ12, KCNJ16, KCNJ2, KCNJ3, KCNJ4, KCNJ5, KCNJ6, KCNJ9, KCNK18, KCNK2, KCNK3, KCNK9, KCNMA1, KCNQ1, KCNQ2, KCNQ3,
KCNQ4, KCNT2, KHDC3L, LSM14A, MAP2K7, MASTL, MGAM, MIP, MOS, MYL12B, NAV1, NEDD4, NEDD4L, NLRP5, NOBOX, NPM2, NXF1, OOEP, OOSP1, OVGP1, P2RX1, P2RX2, P2RX3, P2RX4, PABPC1,
PABPC1L, PARN, PCNT, PDE3A, PKMYT1, PLCZ1, PLK1, POLR1E, PTTG1, RHCG, RIC3, RPL5, RPS6, RPS6KA1, RPS6KA2, RPS6KA3, SCN2A, SCN4A, SCN5A, SEBOX, SGK1, SGK2, SGK3, SLBP, SLC10A1,
SLC12A1, SLC12A3, SLC12A7, SLC13A1, SLC13A2, SLC13A3, SLC15A1, SLC15A2, SLC17A1, SLC1A1, SLC1A2, SLC1A3, SLC1A6, SLC22A11, SLC22A12, SLC22A6, SLC22A8, SLC22A9, SLC26A2, SLC26A6, SLC26A9, SLC28A1, SLC28A2, SLC28A3, SLC29A1,
SLC29A2, SLC2A1, SLC2A5, SLC2A9, SLC34A1, SLC34A2, SLC36A1, SLC3A1, SLC3A2, SLC4A2, SLC4A4, SLC4A7, SLC4A8, SLC5A1, SLC5A11, SLC5A8, SLC6A1, SLC6A19, SLC8A1, SLCO1A2, SLCO1B1, SLCO1B3, SLCO2B1, SRSF2, STAU1,
STK24, STK39, STX1A, SUCLG2, SYCP2L, TFAM, TNFAIP6, TSPAN16, UBE2S, WEE1, WEE2, WNK1, WNK3, WNK4, XK, XPO1, ZAR1, ZAR1L, ZP1, ZP2, ZP3, ZP4

Gene list: BTO:0000964
